Organism: Homo sapiens
Source: Gene Ontology annotations
Aspect: molecular function
Evidence codes: EXP inferred from experiment; IBA biological aspect of ancestor; IDA direct assay; IEA electronic annotation

Genes annotated directly (1):
- PDF: enables, EXP PMID:14532271; IDA (part of post-translational protein modification) PMID:15489958; IDA PMID:19236878; IEA; 1 more

GO term: peptide deformylase activity
Catalysis of the reaction: formyl-L-methionyl peptide + H2O = formate + methionyl peptide.
Identifier: GO:0042586
Parent terms: is a hydrolase activity, acting on carbon-nitrogen (but not peptide) bonds, in linear amides
